Organism: Mus musculus
Source: miEAA, NPInter mature

microRNAs (4):
- mmu-miR-346-5p
- mmu-miR-743a-3p
- mmu-miR-879-3p
- mmu-miR-672-5p

microRNA set: Smad3
